Organism: Homo sapiens
Source: Enrichr library Rare Diseases AutoRIF Gene Lists
Set type: genes associated with a disease
Resource: https://amp.pharm.mssm.edu/geneshot/

Genes (207):
ABO, ACE, ACE2, ACTA2, ADAM17, ADAM9, ADH1C, ADM, AFM, AGA, AHR, ALK, ANG, ANXA4, APC, APOB, ARC, ATF2, BAX, BCL2, BID, BIRC5, BMF, BMP7, BRCA1,
BUB1, C3, CA2, CA9, CAD, CASP1, CASP3, CASP8, CCL2, CCN2, CCNB1, CCND1, CD1A, CD34, CD4, CD68, CDC25C, CDK2, CDK4, CDKN1A, CDKN2A, CGA, CHIA, CIC, CKAP4,
COIL, COL1A1, COL1A2, COL3A1, COL4A4, CPE, CPM, CST3, CTLA4, CTTN, CXCL12, CXCL9, CYP1A1, CYP2B6, CYP2C18, CYP2E1, CYP2F1, CYP3A4, CYP3A5, DCN, DKK3, E2F1, EGF, EGFR, EGR1,
EPCAM, ERBB2, EZH2, F2, F3, FAS, FDPS, FGF2, FGF7, FGFR2, FGFR3, FHIT, FLNA, FOLR3, GAL, GK, GSTM1, GSTP1, GSTT1, HGF, HIF1A, HLA-A, HLA-B, HLA-C, HLA-DQB1,
HLA-DRB1, HMOX1, HP, IDS, IGF1R, IL10, IL15, IL1A, IL6, IMP3, ITGA4, KDR, KIT, KL, KRT19, KRT5, LBP, LORICRIN, LOX, LPA, LPO, LTO1, MALL, MDM2, MGP,
MGST2, MIA, MICA, MKI67, MLN, MMP1, MMP2, MMP3, MMP9, MTOR, MUC1, MVD, MYC, NAT2, NCOA7, NLRP3, NODAL, NOS2, NOTCH4, NOX1, NOX4, NQO1, PALM, PARD3, PCNA,
PGF, PLK1, PML, PPFIA1, PTEN, PTGS2, PTMA, PTPRZ1, RAN, REN, RHO, RHOA, RNF121, S100A14, S100A4, SERPINE1, SERPINH1, SFRP1, SFRP4, SFRP5, SMAD2, SMAD3, SMAD4, SP1, SPP1,
SRC, SRI, SRM, ST3GAL2, STS, TERT, TG, TGFB1, TGFB2, TGFBR1, TGFBR2, TGM2, THBS1, TIMP1, TIMP2, TM4SF1, TNF, TP53, TP53BP1, TP63, TSN, TTK, TTPA, TWIST1, UGT2B15,
VEGFA, VIT, WIF1, XRCC1, XRCC3, ZEB1, ZEB2

Gene set: Oral submucous fibrosis
